Organism: Homo sapiens
Source: Enrichr library Rummagene signatures
Set type: gene sets mined from supplementary tables of open-access papers
Resource: https://rummagene.com/

Labelled down (114):
- ACTR3 (actin related protein 3)
- ACTR6 (actin related protein 6)
- AP1S1 (adaptor related protein complex 1 subunit sigma 1)
- AP2B1 (adaptor related protein complex 2 subunit beta 1)
- APEX1 (apurinic/apyrimidinic endodeoxyribonuclease 1)
- ASCC3 (activating signal cointegrator 1 complex subunit 3)
- ASPHD2 (aspartate beta-hydroxylase domain containing 2)
- ATRX (ATRX chromatin remodeler)
- ATXN1 (ataxin 1)
- BGN (biglycan)
- CAV1 (caveolin 1)
- CCDC8 (coiled-coil domain containing 8 subunit of 3M complex)
- CCND2 (cyclin D2)
- CD248 (CD248 molecule)
- CFAP298 (cilia and flagella associated protein 298)
- CLPX (caseinolytic mitochondrial matrix peptidase chaperone subunit X)
- CNN1 (calponin 1)
- COL1A1 (collagen type I alpha 1 chain)
- COL1A2 (collagen type I alpha 2 chain)
- COL3A1 (collagen type III alpha 1 chain)
- COL6A1 (collagen type VI alpha 1 chain)
- COX20 (cytochrome c oxidase assembly factor COX20)
- CTNNAL1 (catenin alpha like 1)
- CTSC (cathepsin C)
- CXCL14 (C-X-C motif chemokine ligand 14)
- DNHD1 (dynein heavy chain domain 1)
- DST (dystonin)
- EBF4 (EBF transcription factor 4)
- EBNA1BP2 (EBNA1 binding protein 2)
- EIF4EBP2 (eukaryotic translation initiation factor 4E binding protein 2)
- ENY2 (ENY2 transcription and export complex 2 subunit)
- EPDR1 (ependymin related 1)
- ESD (esterase D)
- EXT1 (exostosin glycosyltransferase 1)
- FAM3C (FAM3 metabolism regulating signaling molecule C)
- GADD45A (growth arrest and DNA damage inducible alpha)
- GTF2H5 (general transcription factor IIH subunit 5)
- GXYLT2 (glucoside xylosyltransferase 2)
- HAS3 (hyaluronan synthase 3)
- HSD17B14 (hydroxysteroid 17-beta dehydrogenase 14)
- ID4 (inhibitor of DNA binding 4)
- IRF2BP2 (interferon regulatory factor 2 binding protein 2)
- ISG20L2 (interferon stimulated exonuclease gene 20 like 2)
- KLHL13 (kelch like family member 13)
- KRT75 (keratin 75)
- LAMA3 (laminin subunit alpha 3)
- LCP1 (lymphocyte cytosolic protein 1)
- LIMA1 (LIM domain and actin binding 1)
- LMOD1 (leiomodin 1)
- LNX1 (ligand of numb-protein X 1)
- LZTS1 (leucine zipper tumor suppressor 1)
- MAOA (monoamine oxidase A)
- MARCKS (myristoylated alanine rich protein kinase C substrate)
- MAST4 (microtubule associated serine/threonine kinase family member 4)
- MEDAG (mesenteric estrogen dependent adipogenesis)
- MEF2D (myocyte enhancer factor 2D)
- MKKS (MKKS centrosomal shuttling protein)
- MLLT1 (MLLT1 super elongation complex subunit)
- MMP1 (matrix metallopeptidase 1)
- MRPL44 (mitochondrial ribosomal protein L44)
- MTFR1 (mitochondrial fission regulator 1)
- MYH11 (myosin heavy chain 11)
- NIPAL3 (NIPA like domain containing 3)
- NOTCH4 (notch receptor 4)
- NSG1 (neuronal vesicle trafficking associated 1)
- PARG (poly(ADP-ribose) glycohydrolase)
- PCYT1B (phosphate cytidylyltransferase 1B, choline)
- PDCD4 (programmed cell death 4)
- PDGFRB (platelet derived growth factor receptor beta)
- PDPN (podoplanin)
- PELO (pelota mRNA surveillance and ribosome rescue factor)
- PERP (p53 apoptosis effector related to PMP22)
- POP1 (POP1 ribonuclease P/MRP subunit)
- PPCS (phosphopantothenoylcysteine synthetase)
- PPP1R16A (protein phosphatase 1 regulatory subunit 16A)
- PRNP (prion protein (Kanno blood group))
- PTK2 (protein tyrosine kinase 2)
- RAB40A (RAB40A, member RAS oncogene family)
- RAB40AL (RAB40A like)
- RAB40B (RAB40B, member RAS oncogene family)
- RAP1A (RAP1A, member of RAS oncogene family)
- RBM3 (RNA binding motif protein 3)
- RCBTB2 (RCC1 and BTB domain containing protein 2)
- RCN2 (reticulocalbin 2)
- RPL30 (ribosomal protein L30)
- SCARF2 (scavenger receptor class F member 2)
- SELENOS (selenoprotein S)
- SEMA5A (semaphorin 5A)
- SEPTIN8 (septin 8)
- SERTAD1 (SERTA domain containing 1)
- SLC17A5 (solute carrier family 17 member 5)
- SLC25A4 (solute carrier family 25 member 4)
- SLC25A43 (solute carrier family 25 member 43)
- SLC38A1 (solute carrier family 38 member 1)
- SLC44A1 (solute carrier family 44 member 1)
- SPARC (secreted protein acidic and cysteine rich)
- SRPX (sushi repeat containing protein X-linked)
- SRSF8 (serine and arginine rich splicing factor 8)
- SSPN (sarcospan)
- STAT3 (signal transducer and activator of transcription 3)
- STMP1 (short transmembrane mitochondrial protein 1)
- SUMO2 (small ubiquitin like modifier 2)
- SVEP1 (sushi, von Willebrand factor type A, EGF and pentraxin domain containing 1)
- TERF2IP (TERF2 interacting protein)
- TIMP3 (TIMP metallopeptidase inhibitor 3)
- TIMP4 (TIMP metallopeptidase inhibitor 4)
- TJP1 (tight junction protein 1)
- TMEM14A (transmembrane protein 14A)
- TNNT1 (troponin T1, slow skeletal type)
- TNRC6B (trinucleotide repeat containing adaptor 6B)
- TREM2 (triggering receptor expressed on myeloid cells 2)
- YIPF5 (Yip1 domain family member 5)
- ZFHX3 (zinc finger homeobox 3)
- ZFP36L1 (ZFP36 like 1 zinc finger CCCH-type)

Set: PMC3307061-onc2011301x21.xls-gene sets-Raouf Com Vs DifBa Down
Study: PMC3307061
